TRABD2A (Homo sapiens): relations recorded in curated interaction databases

TRABD2A interacts with MYC (IntAct) [PMID 21150319]; RIGI (BioGRID) [PMID 32513696].